Organism: Homo sapiens
Source: Enrichr library DisGeNET
Set type: genes associated with a disease
Resource: https://www.disgenet.org

Genes (9):
ALDH5A1, CACNA1A, GLRA1, GNAL, KMT2B, PRKRA, SGCE, THAP1, TOR1A

Gene list: Idiopathic familial dystonia
